RISC complex
Macaca mulatta, Gene Ontology annotations

A ribonucleoprotein complex that contains members of the Argonaute family of proteins, small interfering RNAs (siRNAs) or microRNAs (miRNAs), and miRNA or siRNA-complementary mRNAs, in addition to a number of accessory factors. The RISC complex is involved in posttranscriptional repression of gene expression through downregulation of translation or induction of mRNA degradation.

Identifier: GO:0016442
Synonyms: RNA-induced silencing complex
Parent terms: is a RNAi effector complex
Aspect: cellular component
Evidence codes: IBA biological aspect of ancestor; IEA electronic annotation

Genes annotated directly (2):
- PRKRA (protein activator of interferon induced protein kinase EIF2AK2): part of, IBA
- A0A5F7ZI87: part of, IBA

Genes annotated directly: part of, IEA (9):
- DICER1 (dicer 1, ribonuclease III)
- XPO5 (exportin 5)
- TNRC6A (trinucleotide repeat containing adaptor 6A)
- AGO2 (argonaute RISC catalytic component 2)
- DDX6 (DEAD-box helicase 6)
- DCP2 (decapping mRNA 2)
- LIMD1 (LIM domain containing 1)
- DHX9 (DExH-box helicase 9)
- EIF4E (eukaryotic translation initiation factor 4E)

Genes annotated directly: part of, IEA; IBA (4):
- AGO1 (argonaute RISC component 1)
- AGO3 (argonaute RISC catalytic component 3)
- AGO4 (argonaute RISC component 4)
- TARBP2 (TARBP2 subunit of RISC loading complex)
